# beta-1,3-galactosyltransferase activity

Organism: Arabidopsis thaliana
Source: Gene Ontology annotations
Aspect: molecular function
Evidence codes: IBA biological aspect of ancestor; IDA direct assay

Catalysis of the transfer of a galactose residue from a donor molecule to an oligosaccharide, forming a beta-1,3-linkage.

Genes annotated directly (3):
- AT1G77810 (Galactosyltransferase family protein): enables, IDA PMID:18548197; IBA
- AT1G33430 (Galactosyltransferase family protein): enables, IDA PMID:27837085
- DD46 (Galactosyltransferase family protein): enables, IBA

Identifier: GO:0048531
Parent terms: is a galactosyltransferase activity
